microRNA set: regulation of developmental growth (GO:0048638)
Species: Homo sapiens
Database: miEAA, GO Annotations indirect mature

microRNAs (20):
hsa-let-7a-5p, hsa-let-7b-5p, hsa-let-7c-3p, hsa-miR-136-5p, hsa-miR-183-5p, hsa-miR-18a-3p, hsa-miR-21-5p, hsa-miR-210-3p, hsa-miR-30b-5p, hsa-miR-369-3p, hsa-miR-3936, hsa-miR-421, hsa-miR-4666b, hsa-miR-4738-5p, hsa-miR-4760-3p, hsa-miR-604, hsa-miR-647, hsa-miR-664a-3p, hsa-miR-6762-3p, hsa-miR-6842-3p
